Amyloid Beta-Protein (1-42)
Homo sapiens, Enrichr library PhenGenI Association 2021

Set type: genes mapped to variants associated with a trait
Resource: https://www.ncbi.nlm.nih.gov/gap/phegeni

Genes (67):
AKT2 ANKRD50 APOC1 APOE BDKRB2 BEND3P2 BRAF C14orf132 CCDC134 CCDC148 CCT4P1 CDH9 COL22A1 CYP19A1 DDX49 DMRTB1 DYTN EIF4A1P1 ELOVL5 EPC2 FAT4 FRA10AC1 FTMT GLIS1 GPR141
GPX1P2 HECW1 HLX HMGB1P20 HSD17B3 IRX2 IRX4-DT KCNK9 KIF9-AS1 LINC00290 LINC00348 LINC00475 LINC00494 LINC00923 LINC02817 LOC101929594 LOC102724000 MAPRE2 MIR548AG1 MTCL1P1 NLN PLPP3 PPP1R37 RABGAP1L RNA5SP173
RNA5SP486 RNF111 RPL31P36 RPS14P10 RPS3AP30 RPSAP20 RPSAP52 RSL24D1P10 SERPINB1 SNRPCP6 SPATA8 SRIP1 SUCLG2 TOMM40 TTC28 UBBP3 ZNF556
